Organism: Homo sapiens
Source: MSigDB 2026.2.Hs, GO biological process

Members (1047):
AACS, ABAT, ABCA1, ABCA12, ABCC8, ABCG1, ACD, ACHE, ACSL3, ACSL4, ADAM8, ADAM9, ADAR, ADCY5, ADCY8, ADCYAP1, ADORA2A, ADRA2A, ADRA2C, ADTRP, AFG2B, AFM, AKAP5, AKIRIN2, AKT1,
AKTIP, ALDH7A1, ALDOA, ALOX5, AMN, ANG, ANK3, ANKLE1, ANKRD1, ANP32B, ANXA13, AP1B1, AP1G1, AP1G2, AP1M1, AP1M2, AP1S1, AP1S2, AP1S3, AP2A1, AP2A2, AP2B1, AP2M1, AP2S1, AP3B1,
AP3B2, AP3D1, AP3M1, AP3M2, AP3S1, AP3S2, AP4B1, AP4E1, AP4M1, AP4S1, APBA1, APBB1, APBB3, APOB, APOD, APOE, APP, APPBP2, APPL1, APPL2, ARCN1, ARF1, ARF3, ARF4, ARF5,
ARF6, ARFGAP3, ARFIP1, ARFIP2, ARFRP1, ARHGAP1, ARHGAP44, ARHGEF2, ARL1, ARL11, ARL14, ARL17B, ARL4A, ARL4C, ARL4D, ARL5A, ARL5B, ARL5C, ARL6, ARL6IP5, ARL8A, ARL8B, ARRB1, ARRDC1, ARRDC4,
ASF1A, ASF1B, ASPH, ASPSCR1, ATF2, ATG14, ATP13A2, ATP1B1, ATP2C1, ATP6AP1, AUP1, AZGP1, B2M, B3GAT3, BAD, BAG3, BAIAP3, BARD1, BBS1, BBS2, BCAP29, BCAP31, BCL3, BECN1, BLK,
BLOC1S2, BLOC1S3, BLOC1S6, BLZF1, BMAL1, BMP4, BMP6, BMP8A, BRSK2, BSG, C17orf75, C1QTNF3, C2CD2L, C2CD5, CABP1, CACNA2D1, CACNG4, CALCRL, CALR, CALY, CAMK1, CAMK2G, CAMP, CAMSAP3, CANX,
CAPN10, CARTPT, CASK, CASR, CAVIN1, CBL, CBLB, CCHCR1, CCL5, CCN3, CD200, CD24, CD2AP, CD33, CD36, CD38, CD3G, CD74, CDH1, CDK1, CDK16, CDKN2A, CELA2A, CENPF, CEP131,
CEP290, CFL1, CGA, CHGA, CHM, CHML, CHMP1A, CHMP1B, CHMP2A, CHMP2B, CHMP3, CHP1, CHP2, CHRD, CHRM1, CLIP3, CLN3, CLOCK, CLSTN3, CLTA, CLTB, CLTC, CLTCL1, CLTRN, CLU,
CMTM6, CNST, COG2, COG3, COG7, COPA, COPB1, COPB2, COPG1, COPG2, COPZ1, COPZ2, CPLX1, CPLX3, CPT1A, CRLF1, CSE1L, CSK, CTAGE1, CTAGE15, CTAGE4, CTAGE6, CTAGE8, CTAGE9, CTSA,
CTTN, CYB5R4, CYP51A1, DENND10, DERL1, DERL2, DERL3, DESI1, DISP1, DLG2, DMAP1, DNAJA1, DNAJC1, DNAJC15, DNAJC19, DNAJC27, DNLZ, DNM1L, DNM2, DOC2B, DPH3, DRD2, DRD3, DRD4, DUOXA1,
DUOXA2, DYNLL1, DYNLT1, E2F3, ECT2, EDEM1, EDEM2, EDNRB, EFCAB7, EFNA5, EGR2, EHD1, EIF2D, EIF4ENIF1, EIPR1, ELAVL1, EMD, ENSA, EP300, EPHA5, EPS15, ERLEC1, ERP29, EXOC4, EXOC6,
EXOC6B, EXPH5, F2R, F2RL1, FAF2, FAM170A, FAM3B, FAM3D, FAM53A, FAM53B, FAM53C, FAM76B, FAM91A1, FERMT1, FFAR1, FGA, FGB, FGG, FHIP1A, FHIP1B, FHIP2A, FLNA, FOXA2, FOXO1, FRAT1,
FRMD4A, FSHB, FSHR, G6PC2, GAL, GAPVD1, GAS6, GCC2, GCG, GCK, GCKR, GDI1, GDI2, GGA1, GGA2, GGA3, GHRL, GIP, GIPR, GLUD1, GNAO1, GNAS, GNAZ, GNPTAB, GNPTG,
GOLGA4, GOLGA7, GOLPH3, GOLPH3L, GPER1, GPIHBP1, GPLD1, GPN1, GPN3, GPRC6A, GRIP1, GRIP2, GRIPAP1, GRPEL1, GRPEL2, GSDMD, GSK3B, GUK1, HADH, HCAR2, HCLS1, HDAC3, HDAC6, HEATR3, HERC2,
HERPUD1, HFE, HGS, HIKESHI, HIP1, HLA-DRB1, HM13, HMGCR, HNF1A, HNF1B, HNF4A, HOOK1, HOOK2, HOOK3, HPS6, HPSE, HSP90AA1, HSP90B1, HSPA4, HSPA5, HSPA8, HSPA9, HSPB1, HYAL2, ICE1,
IDH2, IER3IP1, IFI27, IFIT1, IFNG, IFT22, IFT27, IGF1, IGF2R, IL10RA, IL12A, IL12B, IL13, IL1A, IL1B, IL33, IL6, IL6R, IL6ST, INHBB, INS, IPO11, IPO13, IPO4, IPO5,
IPO7, IPO8, IPO9, IRGM, IRS1, IRS2, ISL1, IST1, JAGN1, JAK2, JUP, KCNA5, KCNB1, KCNJ11, KCNK16, KIF13A, KIF20B, KIF3A, KIF3B, KIF5A, KIF5B, KIF5C, KLF7, KPNA1, KPNA2,
KPNA3, KPNA4, KPNA5, KPNA6, KPNA7, KPNB1, KRT18, KRT20, KTN1, LAMP2, LAPTM5, LCP1, LEP, LIN7A, LIN7B, LIN7C, LINC01134, LMAN2L, LMTK2, LONP2, LRP1, LRP1B, LRP2, LRRC7, LRRC8A,
LRSAM1, LTBP2, LYPLA1, LYPLAL1, M6PR, MACF1, MAFA, MAP1A, MAPK8IP3, MAVS, MCL1, MCOLN1, MCU, MDFIC, MDM2, MECP2, MIA2, MIA3, MIDN, MIR128-1, MIR130B, MIR146A, MIR148A, MIR199A1, MIR199B,
MIR19A, MIR19B1, MIR29B1, MIR301B, MIR30C1, MIR766, MIR93, MLC1, MLLT6, MLPH, MLXIPL, MMP12, MON1A, MON1B, MON2, MPDZ, MRGPRE, MTCH1, MTCH2, MTNR1B, MTTP, MVB12A, MVB12B, MVP, MYH10,
MYH9, MYO18A, MYO6, MYRIP, NADK, NAGPA, NAPA, NAPB, NAPG, NBR1, NCOA4, NDC1, NDEL1, NECAB3, NEDD4, NEGR1, NETO1, NEURL1B, NEURL3, NEUROD1, NFKBIA, NFKBIZ, NGFR, NKX6-1, NLGN2,
NMU, NNAT, NOS2, NOTCH1, NPAP1, NPFF, NPLOC4, NPM1, NR0B2, NR1D1, NR1H3, NR1H4, NSF, NSG1, NSG2, NUP107, NUP133, NUP153, NUP155, NUP160, NUP188, NUP214, NUP35, NUP42, NUP50,
NUP54, NUP58, NUP62, NUP85, NUP88, NUP93, NUP98, NUTF2, OAZ1, OAZ2, OAZ3, OLFM2, OPRM1, OPTN, OR51E2, OS9, OSBP, OXCT1, P3H1, PAM16, PARK7, PARP4, PCK2, PCM1, PCNT,
PCSK5, PDCD10, PDCD6, PDE1C, PDE8B, PDIA4, PDX1, PER2, PEX1, PEX10, PEX12, PEX13, PEX14, PEX16, PEX19, PEX2, PEX26, PEX3, PEX39, PEX5, PEX5L, PEX6, PEX7, PGRMC1, PHAF1,
PHB2, PICK1, PIK3C3, PIK3R1, PIK3R2, PIK3R4, PIM3, PKD1, PKDCC, PLA2G1B, PLA2G6, PLEK, PLK3, POFUT3, POFUT4, POM121, POM121B, POM121C, POM121L2, PORCN, PPARD, PPARG, PPIA, PPID, PPM1F,
PPP1R10, PPP3CB, PPT1, PPY, PREB, PREPL, PRF1, PRICKLE1, PRKACA, PRKACB, PRKACG, PRKCA, PRKCB, PRKCD, PRKD1, PRKN, PRP4K, PRR5L, PSMD9, PTPN1, PTPN14, PTPN23, PTPRN, PTPRN2, PTTG1IP,
RAB10, RAB11A, RAB11B, RAB11FIP1, RAB11FIP2, RAB11FIP3, RAB11FIP5, RAB14, RAB17, RAB18, RAB19, RAB1A, RAB1B, RAB1C, RAB20, RAB21, RAB22A, RAB23, RAB24, RAB26, RAB27A, RAB27B, RAB28, RAB29, RAB31,
RAB32, RAB34, RAB38, RAB3A, RAB3GAP2, RAB41, RAB43, RAB5A, RAB5B, RAB5C, RAB6A, RAB6B, RAB6C, RAB6D, RAB7A, RAB8A, RAB8B, RABL2A, RABL2B, RABL3, RAC1, RACK1, RAMP1, RAMP2, RAMP3,
RAN, RANBP17, RANBP2, RANBP3, RANBP3L, RANBP6, RANGAP1, RAPGEF3, RAPGEF4, RBM22, RBP4, RCN3, RD3, REP15, REST, RFTN1, RFX3, RFX6, RGPD1, RGPD2, RGPD3, RGPD4, RGPD5, RGPD6, RGPD8,
RHBDD1, RHBDF1, RHBDF2, RIC1, RILP, RILPL1, RILPL2, RIMS1, RIMS2, RIPOR1, ROMO1, RPAIN, RPGR, RPH3A, RPH3AL, RPL23, RRBP1, RSAD2, RSC1A1, RTN2, RUFY1, RUFY3, RXRA, SAA1, SACM1L,
SAMM50, SAR1A, SAR1B, SCAMP1, SCAMP2, SCAMP3, SCAMP4, SCAMP5, SCARB2, SCFD1, SCFD2, SCG2, SCG5, SCRIB, SEC13, SEC23A, SEC23B, SEC23IP, SEC24A, SEC24B, SEC24C, SEC24D, SEC61A1, SEC61A2, SEC61B,
SEC61G, SEC62, SEC63, SEL1L, SELENOS, SELENOT, SEPTIN8, SERGEF, SFN, SH3TC2, SIL1, SIRT3, SIRT4, SIRT6, SIRT7, SLC12A2, SLC16A1, SLC25A22, SLC2A2, SLC30A8, SLC4A8, SLC8B1, SLC9B2, SLU7, SMAD3,
SMURF1, SNAP23, SNAP25, SNAPIN, SNCG, SNF8, SNUPN, SNX1, SNX10, SNX11, SNX12, SNX13, SNX15, SNX16, SNX17, SNX18, SNX19, SNX2, SNX20, SNX21, SNX27, SNX3, SNX30, SNX33, SNX4,
SNX5, SNX6, SNX7, SNX8, SNX9, SORCS2, SORL1, SOX4, SP100, SPAG17, SPRN, SPTBN1, SQSTM1, SRI, SRP14, SRP54, SRPRA, SRRM3, SSR1, SSR2, SSR3, SSR4, SSTR5, STAM, STAM2,
STAT3, STEAP3, STK3, STK4, STRADA, STRADB, STX10, STX11, STX12, STX16, STX17, STX18, STX19, STX1A, STX1B, STX2, STX3, STX4, STX5, STX6, STX7, STX8, STXBP1, STXBP2, STXBP3,
STXBP4, SUFU, SUMO1, SURF4, SVBP, SVIP, SYBU, SYK, SYNDIG1, SYNRG, SYS1, SYT4, SYT7, SYTL1, SYTL2, SYTL3, SYTL4, SYTL5, SYVN1, TACR2, TANGO2, TANGO6, TARDBP, TBC1D13, TCF7L2,
TENM1, TEP1, TERT, TFAP2B, TFR2, TFRC, TGFB1, TGFB2, TGFB3, TGFBRAP1, TIMM17A, TIMM17B, TIMM21, TIMM22, TIMM23, TIMM23B, TIMM44, TIMM50, TLR2, TLR4, TM7SF3, TMCO6, TMED1, TMED10, TMED2,
TMED3, TMED4, TMED5, TMED6, TMED7, TMED9, TMEM129, TMEM167A, TMEM181, TMEM258, TMEM97, TNF, TNPO1, TNPO2, TNPO3, TOM1, TOMM20, TOMM20L, TOMM22, TOMM34, TOMM40, TOMM40L, TOMM7, TOMM70, TPR,
TRAF3IP2, TRAM1, TRAM1L1, TRAM2, TRARG1, TREM2, TRIM23, TRIM28, TRIM37, TRPA1, TRPM4, TRPM5, TSC2, TSG101, TSNARE1, TUBA1A, TUNAR, TVP23A, TVP23B, TVP23C, UBAC2, UBAP1, UBE2G2, UBE2J1, UBR5,
UCN3, UCP2, UEVLD, UFD1, UFM1, UHMK1, UNC119, UNC119B, UNC13B, UNC93B1, UQCC2, USO1, USP9X, VAMP2, VAMP4, VAMP5, VAMP7, VCP, VEGFC, VIP, VIPAS39, VLDLR, VMP1, VPS11, VPS16,
VPS18, VPS25, VPS26A, VPS26B, VPS26C, VPS28, VPS33A, VPS33B, VPS35, VPS36, VPS37A, VPS37B, VPS37C, VPS37D, VPS39, VPS41, VPS45, VPS4A, VPS53, VPS54, VPS8, VTI1A, VTI1B, WASH3P, WDR11,
WLS, XBP1, XPO1, XPO4, XPO5, XPO6, XPO7, XPOT, YOD1, YWHAB, YWHAE, YWHAH, ZBED6, ZC3H12A, ZDHHC17, ZDHHC2, ZFAND1, ZFAND2B, ZFYVE16, ZG16, ZIC1, ZPR1

Gene list: GOBP_PROTEIN_TRANSPORT
protein transport
Exact source: GO:0015031
